Organism: Mus musculus
Source: MSigDB 2026.2.Mm, GO biological process

Members (407):
Abca2 Abca3 Abca7 Abcb11 Abcd1 Abcd2 Abcg1 Abcg4 Abhd5 Abhd6 Acacb Acadl Acadvl Acer1 Acsl3 Acsl4 Acsl5 Adgrf5 Adipoq Adipor1 Adora1 Adora2b Adra2a Adrb3 Agt
Agtr1a Agtr1b Akr1c18 Akt1 Akt2 Alk Angptl3 Angptl4 Angptl8 Ankrd26 Anxa1 Apoa1 Apoa2 Apoa4 Apoa5 Apob Apobec1 Apoc1 Apoc2 Apoc3 Apod Apoe Apoh Appl2 Aqp8
Arf1 Armc5 Arv1 Asah1 Asxl3 Atg14 Atg7 Atp1a1 Avil Avp Avpr1a Bbs4 Bckdk Bcl11b Bglap Bglap2 Bmp2 Bmp5 Bmp6 Brca1 Bscl2 C1qtnf2 C3 Capn2 Cartpt
Cav1 Ccdc3 Ccn1 Ccnc Cd36 Cd74 Cdk8 Ceacam1 Ceacam2 Cers2 Ces1a Ces1e Ces1f Ces1g Cga Ch25h Chlsn Chp1 Chrm5 Cidea Cideb Cidec Clcn2 Clstn3 Cmtm2a
Cnep1r1 Cnr1 Cop1 Cpt1a Creb1 Crebl2 Crtc3 Ctdnep1 Cyp17a1 Cyp7a1 Dab2 Daglb Dcaf5 Ddx20 Dgat1 Dgat2 Dgkh Dgkq Dhcr7 Dhh Disp3 Dkk3 Dkkl1 Dnajc15 Dnajc19
Drd3 Edn1 Edn2 Eef1a2 Egr1 Eif2ak3 Eif6 Elovl5 Endou Enpp7 Ephx2 Erbb4 Erfe Erlin1 Erlin2 Esr1 Etfbkmt Fabp1 Fabp3 Fabp5 Fam120a Fancd2os Fdps Fgf1 Fgf15
Fgf21 Fgfr4 Fmc1 Fmo1 Fmo2 Fmo4 Fmo5 Foxa2 Fshb Gal Gdf15 Gfi1 Ggcx Gh Ghsr Gimap3 Gimap5 Gip Gk Gltp Gnai1 Gnb3 Golm1 Gpam Gper1
Gpihbp1 Gpld1 Gpr146 Gpr39 Gprc6a Gps2 Grpel2 H6pd Hcar1 Hcar2 Helz2 Hnf4a Hpgd Hrh1 Hsd17b13 Htr2a Htr2b Htr2c Id2 Idh1 Idi2 Ifng Igf1 Igf1r Igf2
Igfbp7 Il1a Il1b Ins1 Ins2 Insig1 Insig2 Irs1 Irs2 Isx Kat2b Kat5 Kcnma1 Kif12 Klhl25 Kpnb1 Lactb Ldlr Lep Lhcgr Lmf1 Lonp2 Lpcat1 Lpcat3 Lpgat1
Lpin1 Lsr Macroh2a1 Malrd1 Mapk1 Mapk9 Marchf6 Mboat7 Mbtps1 Mbtps2 Mc2r Mfsd2a Mid1ip1 Mir199a-2 Mir214 Mlst8 Mlxipl Mlycd Mtln Mtmr1 Mtmr2 Mtmr3 Mtmr9 Mtor Mup1
Mup11 Mup2 Mup3 Mup4 Mup5 Ncoa2 Ncor1 Nfe2l1 Nfkb1 Nme1 Nme2 Npy1r Nr0b1 Nr1d1 Nr1d2 Nr1h2 Nr1h3 Nr1h4 Nr3c1 Nr5a2 Nucb2 Obp2a Opa3 Ormdl1 Ormdl2
Ormdl3 Pak4 Pank2 Paqr3 Paqr4 Pck1 Pcx Pde3b Pde8b Pdgfa Pdgfb Pdk1 Pdk2 Pdk3 Pdk4 Pdp1 Pdpr Pex2 Pgk1 Phb2 Pibf1 Pik3cg Pitpnm1 Pitpnm2 Pla2g3
Pla2g4a Pla2g5 Pla2g6 Plaa Plcg2 Plch2 Plin1 Plin3 Plin5 Pnpla2 Pomc Por Ppara Ppard Pparg Ppargc1a Ppp1ca Prkaa1 Prkaa2 Prkaca Prkag2 Prkcd Prkce Prkg1 Prmt3
Prox1 Psap Psapl1 Ptgs2 Qki Rab38 Rarres2 Rdh1 Rdh10 Rdh16 Rdh16f2 Rdh19 Rdh9 Rest Rgn Rnf213 Rora Rorc Rptor Rubcnl Samd8 Scap Scarb1 Scp2 Sct
Sctr Sec14l2 Serpina12 Sf1 Sgms1 Sik1 Sirt1 Sirt2 Sirt3 Sirt4 Sirt6 Slc22a13 Slc27a1 Slc45a3 Smpd3 Snai1 Snai2 Snca Sorbs1 Sorl1 Sox9 Spata18 Sphk1 Sphk2 Srebf1
Srebf2 Srsf1 Star Stard4 Stat5a Stat5b Stub1 Tafazzin Tbl1xr1 Tcf7l2 Thra Thrb Thrsp Tm6sf2 Tmx1 Tnf Tpk1 Trem2 Trex1 Trib3 Tspo Ttc39b Twist1 Tysnd1 Ubr4
Wdtc1 Wnt4 Zbtb20 Zfp69 Zfp750 Zfp92 Zmpste24

Gene set: GOBP_REGULATION_OF_LIPID_METABOLIC_PROCESS
regulation of lipid metabolic process
Exact source: GO:0019216
